Gene set: increased midbrain size
Species: Mus musculus (genes given as human orthologs)
Database: Harmonizome dataset MPO Gene-Phenotype Associations
Description: greater than average size of the brain region derived from the middle of the three cerebral vesicles of the embryo; this region controls sensory and motor functions in the adult, including eye movement and coordination of auditory and visual reflexes (Mammalian Phenotype Ontology, MP_0012091)
Link: http://www.informatics.jax.org/searches/Phat.cgi?id=MP:0012091
Set type: phenotype
Association: gene-phenotype associations from phenotyping studies of knockout mice
Measurement: association by various assays depending on phenotype

Genes (7):
APAF1 CASP9 CYCS IFT88 KDM2B PAK1IP1 SIX3
